Organism: Mus musculus
Source: CellMarker 2.0
Tissue: Brain
Condition: normal

Marker genes (1):
- C1ql2 (complement component 1, q subcomponent-like 2): experiment (PMID 33958804)

Cell type: Dentate gyrus granule cell, Brain
Papers: Neuronal ApoE upregulates MHC-I expression to drive selective neurodegeneration in Alzheimer's disease. Nature neuroscience 2021 (PMID 33958804)
